Organism: Sus scrofa
Source: Gene Ontology annotations
Aspect: biological process
Evidence codes: IBA biological aspect of ancestor; IEA electronic annotation

Genes annotated directly (4):
- ANGEL1 (angel homolog 1): involved in, IEA
- EXOSC1 (exosome component 1): involved in, IBA
- N4BP2 (NEDD4 binding protein 2): involved in, IEA
- PELO (pelota mRNA surveillance and ribosome rescue factor): involved in, IEA

GO term: nuclear-transcribed mRNA catabolic process, non-stop decay
The chemical reactions and pathways resulting in the breakdown of the transcript body of a nuclear-transcribed mRNA that is lacking a stop codon.
Identifier: GO:0070481
Synonyms: non-stop decay; non-stop mRNA decay; nonstop mRNA decay; nuclear-transcribed mRNA breakdown, non-stop decay; nuclear-transcribed mRNA catabolism, non-stop decay; nuclear-transcribed mRNA degradation, non-stop decay
Parent terms: is a nuclear-transcribed mRNA catabolic process
